Osteolysis
Homo sapiens, Rat Genome Database disease ontology annotations

Dissolution of bone that particularly involves the removal or loss of calcium.

Identifier: DOID:9006081
Synonyms: Osteolyses
Parent terms: is a bone resorption disease
Child terms with annotated genes: Winchester syndrome (1); Nestor-Guillermo progeria syndrome (1); familial expansile osteolysis (1); Gorham's disease (1); Acro-Osteolysis (11); Osteolysis Hereditary Multicentric (3)
Evidence codes: EXP inferred from experiment; IAGP association of genotype and phenotype; IMP mutant phenotype; ISO sequence orthology

Genes annotated directly (10):
- ANTXR2 (ANTXR cell adhesion molecule 2): EXP from CTD PMID:12973667
- IBSP (integrin binding sialoprotein): EXP from CTD PMID:22407340
- IFNL1 (interferon lambda 1): ameliorates, IMP PMID:32488049
- MMP2 (matrix metallopeptidase 2): IAGP PMID:16542393
- MMP7 (matrix metallopeptidase 7): ISO PMID:15894268
- PTHLH (parathyroid hormone like hormone): EXP from CTD PMID:11054717
- SPP1 (secreted phosphoprotein 1): EXP from CTD PMID:22407340
- TNF (tumor necrosis factor): EXP from CTD PMID:15878362
- TNFRSF11B (TNF receptor superfamily member 11b): EXP from CTD PMID:12548581
- TNFSF11 (TNF superfamily member 11): EXP from CTD PMID:18606716

Further genes annotated to more specific terms (17):
LEMD3, MMP14, LMNA, CTSC, ZMPSTE24, PHGDH, TBX15, BANF1, MAFB, TNFRSF11A, DDR2, NOTCH2, LPCAT2, SMAD4, MMP9, PDGFRB, CTSK
